Organism: Homo sapiens
Source: miEAA, GO Annotations indirect mature

microRNAs (107):
hsa-miR-4722-3p, hsa-miR-6823-5p, hsa-miR-4309, hsa-miR-6807-5p, hsa-miR-520h, hsa-miR-4775, hsa-miR-6832-5p, hsa-miR-4728-5p, hsa-miR-4727-5p, hsa-miR-7112-5p, hsa-miR-4699-5p, hsa-miR-5189-3p, hsa-miR-29a-3p, hsa-miR-4279, hsa-miR-544a, hsa-miR-335-5p, hsa-miR-4793-3p, hsa-miR-4763-5p, hsa-miR-411-5p, hsa-miR-212-5p, hsa-miR-656-5p, hsa-miR-1249-5p, hsa-miR-520g-3p, hsa-miR-4438, hsa-miR-30d-3p,
hsa-miR-155-5p, hsa-miR-4757-5p, hsa-miR-6744-3p, hsa-miR-6727-3p, hsa-miR-130b-5p, hsa-miR-3910, hsa-miR-7151-3p, hsa-miR-4687-5p, hsa-miR-1289, hsa-miR-6878-3p, hsa-miR-4735-5p, hsa-miR-6778-3p, hsa-miR-138-5p, hsa-miR-23a-5p, hsa-miR-124-3p, hsa-miR-6852-5p, hsa-miR-8055, hsa-miR-590-3p, hsa-miR-9500, hsa-miR-6813-3p, hsa-miR-6785-5p, hsa-miR-4794, hsa-miR-148b-3p, hsa-miR-6783-3p, hsa-miR-4465,
hsa-miR-8062, hsa-miR-4769-3p, hsa-miR-127-3p, hsa-miR-23b-5p, hsa-miR-4701-5p, hsa-miR-26b-5p, hsa-miR-6747-3p, hsa-miR-5589-5p, hsa-miR-5010-3p, hsa-miR-3130-3p, hsa-miR-6791-5p, hsa-miR-30a-3p, hsa-miR-4524a-3p, hsa-miR-2277-5p, hsa-miR-767-5p, hsa-let-7b-5p, hsa-miR-6817-5p, hsa-miR-3198, hsa-miR-4294, hsa-miR-506-3p, hsa-miR-1297, hsa-miR-150-5p, hsa-miR-186-3p, hsa-miR-6765-3p, hsa-miR-4308,
hsa-miR-4731-5p, hsa-miR-939-3p, hsa-miR-6504-3p, hsa-miR-26a-5p, hsa-miR-7113-3p, hsa-miR-1343-3p, hsa-miR-764, hsa-miR-7854-3p, hsa-miR-1976, hsa-miR-4524b-3p, hsa-miR-6738-3p, hsa-miR-552-3p, hsa-miR-129-5p, hsa-miR-6134, hsa-miR-149-3p, hsa-miR-6883-5p, hsa-miR-4479, hsa-miR-3714, hsa-miR-6513-3p, hsa-miR-6797-5p, hsa-miR-744-5p, hsa-miR-30e-3p, hsa-miR-664a-5p, hsa-miR-197-3p, hsa-miR-6825-5p,
hsa-miR-1228-3p, hsa-miR-4292, hsa-miR-1304-5p, hsa-miR-5582-5p, hsa-miR-2113, hsa-miR-6742-3p, hsa-miR-6880-5p

microRNA set: lipoprotein lipase activity (GO:0004465)
